Organism: Homo sapiens
Source: Enrichr library PheWeb 2019
Set type: genes mapped to variants associated with a trait
Resource: http://pheweb.sph.umich.edu/

Genes (12):
AC187652.1, ADAMTS20, ANKEF1, ANO6, CABCOCO1, CCNG1, EPB41L3, HMGN5, LAMA1, OPRL1, RHOXF2B, USP12

Gene set: Eustachian tube disorders
